ACTG1
Homo sapiens, miEAA, NPInter precursor

microRNAs (3):
- hsa-mir-222
- hsa-mir-320a
- hsa-mir-99b
